Organism: Rattus norvegicus
Source: Rat Genome Database disease ontology annotations
Evidence codes: ISO sequence orthology

Genes annotated directly (1):
- Dhx30 (DExH-box helicase 30): ISO from OMIM; ISO from ClinVar PMID:25741868

Disease: neurodevelopmental disorder with variable motor and speech impairment
An autosomal dominant intellectual developmental disorder characterized by delayed psychomotor development and hypotonia apparent from early infancy, resulting in feeding difficulties, ataxic gait or inability to walk, delayed or absent speech development, and impaired intellectual development that has material basis in heterozygous mutation in the DHX30 gene on chromosome 3p21.
Identifier: DOID:0070756
Synonyms: DHX30-RELATED CONDITION; NEDMIAL
Parent terms: is a autosomal dominant intellectual developmental disorder; is a language disorder
